Organism: Rattus norvegicus
Source: Gene Ontology annotations
Aspect: cellular component
Evidence codes: IBA biological aspect of ancestor; IEA electronic annotation; ISO sequence orthology; ISS sequence or structural similarity

Genes annotated directly (5):
- Cd34 (CD34 molecule): located in, ISS; ISO
- Klhdc8b (kelch domain containing 8B): is active in, IBA | located in, ISS; IEA; ISO
- Rbm44 (RNA binding motif protein 44): located in, ISS; ISO
- Tex14: is active in, IBA | located in, ISS; ISO
- Unc119 (unc-119 lipid binding chaperone): is active in, IBA | located in, ISS; IEA; ISO

Genes annotated directly: located in, IEA; ISO (15):
Anapc7 Arl13b Cdc7 Cops2 Eml4 Ift43 Kif18a Kif23 Mical1 Phlpp2 Rmdn3 Tpx2 Tubb1 Tubb3 Tubb5

Genes annotated directly: located in, ISO (20):
- Dctn1 (dynactin subunit 1)
- Pcnt (pericentrin)
- Apc2 (APC regulator of WNT signaling pathway 2)
- Septin2 (septin 2)
- Epb41 (erythrocyte membrane protein band 4.1)
- Mtus2 (microtubule associated scaffold protein 2)
- Klhl22 (kelch-like family member 22)
- Tubb6 (tubulin, beta 6 class V)
- Septin9 (septin 9)
- RGD1311745 (similar to RIKEN cDNA 1110059G10)
- Tubb2b (tubulin, beta 2B class IIb)
- Tubb4b (tubulin, beta 4B class IVb)
- Tubb2a (tubulin, beta 2A class IIa)
- Birc5 (baculoviral IAP repeat-containing 5)
- Tubb4a (tubulin, beta 4A class IVa)
- Dpysl2 (dihydropyrimidinase-like 2)
- Cep55 (centrosomal protein 55)
- Rab35 (RAB35, member RAS oncogene family)
- Klhl4 (kelch-like family member 4)
- Pcif1 (phosphorylated CTD interacting factor 1)

GO term: intercellular bridge
A direct connection between the cytoplasm of two cells that is formed following the completion of cleavage furrow ingression during cell division. They are usually present only briefly prior to completion of cytokinesis. However, in some cases, such as the bridges between germ cells during their development, they become stabilised.
Identifier: GO:0045171
Parent terms: is a cellular anatomical structure
